Transcription factor: ZNF10 (zinc finger protein 10)
Species: Homo sapiens
Database: TFLink, small- and large-scale evidence

Targets (711):
UTP15, TADA1, OTULINL, UGGT2, PSMA5, DACT1, DNAJC25, PDGFRL, RIBC1, DNAJB12, TMPRSS2, MTMR4, KCNT1, NT5DC3, RAB11FIP2, ZCCHC7, TBCD, EFCAB12, TRIB1, USPL1, STAT2, LSMEM1, ZNF160, ARVCF, TSLIG3C,
STX18, RWDD1, ELL, DCLRE1B, SOHLH2, GDI1, GFI1, SUB1, HIP1R, ENSA, ANKRD13C, NABP1, SEC14L5, UTP6, HMG20A, CFAP65, CYP2S1, RPL18, FANCD2, ZNF486, SKIDA1, CIRSR, IRF3, CGA, PIP4K2A,
THAP1, METTL9, CFDP1, SLC12A2, PFDN1, LDB1, NUP54, DROSHA, RNF139, GNAI3, CAPN15, B4GALT3, MAP2K5, VPS13C, AP1G1, LRRC24, HTD2, GSAP, PDE8A, EPB41, LETM2, RNF166, CDR2, BRWD1, LTBP4,
AGPAT4, PHLPP2, PHF7, SQSTM1, RNF103, AGPAT5, SLC25A23, ZKSCAN2, HECW2, DAB2, MAML1, ENO3, CYP2J2, PARN, PLD6, FAAP24, MMAB, RALGDS, PADI2, NBPF19, LYRM1, ACTB, RABGAP1L, RLF, DSTN,
ATP5PD, PNP, WDR70, COQ5, SH2B3, DCUN1D3, MTG1, SYNRG, QNG1, SNAP47, GPD1, SCAMP5, RHOF, METTL1, ALYREF, ELOVL1, CLPB, DHDDS, SLCO4A1, LIMA1, RPS6KB1, PCSK4, MAP3K12, CS, SLC25A15,
MARCHF6, ITPR1, IGDCC4, DENND4A, FBXO27, HOXC4, CEP55, TMEM79, OSBPL8, GOSR2, SMG5, F12, CALM3, ZNF85, MCF2L, AGBL3, FAM199X, NUP93, PDCD11, SLC38A6, OGT, NHERF1, JUP, IKZF5, NID1,
ABCA5, OSR2, VPS72, PRKCG, ITGA9, MRM2, RPS26, ITGB3BP, ARID1A, PHF20, EDF1, TREX1, UBE2O, CLDN3, SLC11A2, COPS7A, CRISPLD1, PHC3, C4orf50, TTC13, EVL, SPMIP8, ETV5, RPA3, EBNA1BP2,
ARHGAP33, LTBP3, PAMR1, RUSC1, KANK3, DYRK1B, CAT, IGFL4, HOOK2, PARP1, PPP1R3B, SEPTIN9, IL6, EEF2K, TLK1, BAZ2B, MAP4K1, HIVEP3, NTAN1, TLCD3B, NUDT18, ENC1, GTPBP6, TNRC6C, UBE2I,
CAB39L, PYGM, TCTN1, BRINP2, KRABD3, ARAF, ACIN1, TRMT5, CCSAP, SEC24B, ACTN4, GGT1, CXorf58, MT1X, CFAP57, NUB1, RUNX1, LRP6, ERI2, GTF2H4, FBXL19, EFCAB14, PRPF18, ZMYM2, MCFD2,
SOS1, NUFIP2, NCAPG2, SELENOH, ACADSB, ORAI2, YAF2, SULT2B1, ERGIC1, DNAJC25-GNG10, AKR1D1, UBXN6, DNAJC3, ZFP30, MCM7, NDUFA5, GPSM2, FOXK2, NCEH1, KDM4B, C6orf118, NUP43, PILRA, LPCAT4, ALKBH6,
IFRD1, HNRNPD, FLAD1, EEF1A1, HINT2, GARNL3, GPR137B, ZNF429, OSBPL7, REPS1, ISCA1, C5orf47, ITPRIP, PTPRF, WDPCP, MTERF4, CACNA1A, BCL2L12, PAK4, ARRDC3, ATP5MC3, MGST1, HNRNPF, CHMP6, CAPS2,
SMARCC2, TSC22D4, PIEZO2, VARS1, MED26, JMJD4, RREB1, ARV1, HACD2, ATXN1, WDR26, LRRC49, CLDN6, ZFP1, PPHLN1, ALDH1A2, CREM, SLC35A4, MACF1, DLGAP5, ZFP64, POLE3, LMBR1L, RFC1, ZNF737,
CMAS, PLAU, DZIP1L, PUS10, COQ9, PIGQ, ADHFE1, FOXN1, PRPSAP2, DCTD, MCC, TARS2, POLB, FYTTD1, CIBAR1, ZNF292, NOTCH2NLA, BAIAP3, ZMYM4, LIN54, KYAT1, DRC8, SLC16A6, ARRDC1, PLK3,
NMT1, SV2C, DSN1, RPL15, LRRC10B, ZFYVE16, TRIM44, STAT6, TCEA1, WDR62, GTPBP3, ZNF438, TM9SF4, ASCC1, TBC1D16, CPEB4, VMAC, PITPNM2, CEP131, RFFL, HMCN1, TMEM170A, HOMER2, H6PD, CSNK1A1,
IFT140, ANKRA2, GLI2, GDI2, SREBF1, RPL27, TM2D1, ZNF540, DGKZ, CHKB, RABEP2, TVP23B, H2AC25, COL9A3, LRP10, RPS6, ASNS, SLC25A51, CD72, ZMYM5, TMEM186, THAP5, PURA, TASOR2, PHB1,
DYNLT2B, TNFSF13, OSBPL3, ASB6, TBCB, HIF1A, TTC33, SLC36A1, SPNS2, FBLL1, PPP2R5C, GPHRB, SCG3, HEXA, SCAF4, DLK2, IGFBP3, KCTD2, ATP8B3, STAP2, OXGR1, ARHGEF37, RUBCN, TAF1, ISG15,
ACAD9, GOLM1, CNN3, CFL2, ZNF500, METTL15, MBLAC1, COMMD3, RCAN3, CHCHD3, SEMA4B, LASP1, MAP3K15, VARS2, UBE2V1, KANSL1, DUSP14, RNF13, TTF2, PIAS1, HNRNPR, SLC30A10, ITFG2, REEP6, CIAPIN1,
SPSB4, HMGB1, CHMP3, PRSS16, BCAR3, GOLGB1, CLIC1, PEMT, SEC61A1, MPND, BBS1, MAST4, MEPCE, ARHGAP27, POP4, CRYZL1, ZNF672, LDLR, SCN8A, OXNAD1, RAB5B, KIAA1217, CCT6B, GBA2, PXN,
ZNF385A, RNF10, ATXN7, XIAP, ROGDI, ZBTB35, FHAD1, TUBG2, TARBP2, CCDC169, RNASE11, PSMB5, KIF22, UVRAG, MST1R, REEP2, ADCK2, ZKSCAN8, TJAP1, ERCC3, CCDC159, TUSC2, ATP5MC2, GABARAPL1, WDFY1,
GOT2, DHRS13, PIK3CA, DCDC2, ZNF689, ZNF655, BAX, HOXA9, SIRT2, TUBD1, LSP1, JAKMIP2, THAP11, LHFPL4, KLHL20, SRRM2, ST6GALNAC6, C5orf22, HTR3A, CALM1, ANXA2R, CPNE7, MAX, CCDC192, CHKB-CPT1B,
WDR55, APOO, TLN1, NDEL1, ZNF460, PDZD2, CEP89, TRMO, ZNF714, BTN3A3, RNF19A, CXXC5, SYNJ2BP-COX16, NR4A1, MACROD1, SPHK2, KMT2D, RNF115, ZNF543, SLC46A3, SYDE1, KIF20B, WDR59, KCNK1, PSMD3,
CCDC167, DPH3, ELSPBP1, ANKRD50, PITPNM1, MFN2, PRPH, AKAP8, ACTMAP, FLNA, TDRD7, SPOP, TMEM101, MVK, CDC14A, CDKN2A, BCAP29, RMI2, CENPE, CEBPG, ALDOA, RCAN1, PTGES3, CALM2, PMEL,
ATG9B, CHEK2, ATP5MK, ZFHX2, BFSP1, PARP6, KCTD7, KAZALD1, ZNF285, RDM1, ANKRD13C-DT, PDE12, CDH23, GMEB1, ANAPC11, ARHGAP24, TLCD2, GFAP, EIF4G2, THAP10, EBP, EFNA3, RASD2, YAP1, MCTS1,
GOT1, FZD3, PMM2, SEC61G, LMO4, C1QL3, GABPB2, LYPLA2, NFKBIB, UBE2Q1, TRIM2, TBX3, DST, ENDOG, RAMAC, EVI5, CCKBR, RNF125, CREB3L2, BAP1, FBXW9, EPRS1, ZNF217, CAPN7, TNC,
GRHL3, OXSR1, CASTOR3P, SMC1A, EFCAB7, HES4, TBPL1, ABCA3, RIC8A, SCRN3, CCDC8, UACA, GNL1, OTUB1, PMVK, DNAJB9, TUBA1C, PTGES, TCHP, APBB3, LRRC8A, ACP6, PDE6B, ABCA7, PEAK1,
H2AC4, ODAD1, CCDC57, MTF2, PFN1, GRK6, MDH1, RPL5, PROSER1, CSNK2B, PDE7A, DYRK1A, ZSCAN31, SPAG1, MCCC1, ISG20, SEPTIN11, MAD2L2, PEX13, SNRPA, SDR39U1, RAB11A, PNPLA8, CZIB, ZNF668,
ITSN1, ANAPC2, C9, SLC25A36, SNAP91, GBA1, ZNF133, HTR5A, ZEB1, POLA2, MRPL48, AOPEP, ZNF362, ADAMTS13, RIF1, B3GALNT2, RIMKLB, ABCG4, POLR3C, SLC25A37, CHD5, NOAZFP, FLII, SCGN, PRR3,
GPANK1, PDCD2L, MC1R, RARS1, SOAT1, SPECC1, PCGF6, EEF1AKMT3, SSBP1, OAS2, WSCD1, IGLV6-57, ZBED8L, CORO1A, SLC7A2, TMEM218, TSPAN12, ZNF229, MEGF10, EFEMP2, DMD, CDC42SE1, NHLRC3, TTLL6, RBPJ,
ILF2, NTN3, NOP16, NDUFA11, SYNJ2BP, FERMT2, RPP14, F11R, MICU1, PPCDC, TBC1D14
